Organism: Homo sapiens
Source: GTRD 20.06 (part 4 of 4)
Method: at least one ChIP-seq meta-cluster of the factor in the promoter, -1000 to +100 bp from the transcription start site

Bound genes, continued:
SNORD71, ENSG00000139323, BET1, PDC, NYX, NFE2L1-DT, CALU, GPN2, RAD51, RAET1K, FRG1CP, GAS2, LRRC27, GSAP, CCT3, ENSG00000267581, LOC105372040, C10orf90, IL6, NOL11, RIC8A, C1orf198, ELL2, UBE2R2, ENSG00000243280,
PHF5A, NBEAL2, ESF1, POU6F2, ELAVL1, ENSG00000213461, MRPL58, COQ6, NUMBL, ENSG00000213228, JPT1, YBX3, SPATC1, MAT2B, ENSG00000279713, MGAT5B, SNTA1, FAHD1, GGA3, SLC25A12, AL360012.1, RPL17P44, RAB4B, RNU6-218P, KAT6B,
ZNF398, LOC124900532, MCPH1, DENND5B-AS1, FAM174A, WIPF1, SUFU, FGL2, TAFA2, AC005703.1, NMRAL2P, SH2D2A, LAD1, TMEM131L, AC026780.1, POLR1B, USP53, SLC2A1, COPS7A, ZNF14, ENSG00000230385, CALHM4, RN7SL217P, OXA1L, WDR70,
DNAJC2, HRCT1, TMEM237, OGA, ZBTB18, ENSG00000164393, ARHGAP30, SLA, YWHAE, TEX19, ATF1, RPL26L1-AS1, GSS, RBM34, LINC01925, COPB2, PKD2L2, POLR3K, TARDBP, MEST, POLR3F, CDC40, STRBP, ZNF75A, RPS5,
ATXN2, NEIL3, ENSG00000164053, ZNF711, CERS4, AFP, TP53BP1, SULT1A1, DDIAS, IFNG-AS1, ANTXR2, CAND1, ENSG00000246323, SNORA57, TOMM70, FAM135A, RNU6-887P, ALDH3A2, AC078850.2, PAX8-AS1, HSPD1, ZDHHC21, TLE4, KMT2B, RNU6-1012P,
RPS6KB1, ENSG00000225652, PHKG2, AURKAIP1, NDUFV2-AS1, SH3BGRL3, AL133330.1, CCT6A, ENSG00000257345, AL583839.1, OR2V2, ARL11, MIS18BP1, FRMD6-AS1, ENSG00000244879, MAN1B1-DT, GSTM3P1, OTUB1, SNX12, RN7SL244P, PRKG2-AS1, RN7SL841P, ZNF140, HMGB2, ENSG00000226243,
SNORD45A, TAT-AS1, CDC42, CWC15, AKAP6, ENTPD1-AS1, TAF13, ESAM-AS1, ENSG00000259827, AC125494.1, ENSG00000283208, LYRM4, NME3, ENSG00000254536, ENSG00000230409, NEURL2, PRH1-PRR4, MYO7B, CLK2, TK1, RTRAF, RNA5SP158, ZNF485, GOSR2, CCDC97,
IQCH, SRBD1, OCEL1, SLN, ENSG00000238063, MTR, CARD8, NXPE3, AC120024.1, LRP4-AS1, C5orf24, UMODL1, FSHB, COPS7B, TNIK, DRC3, ABHD6, ENSG00000214900, PLPBP, HEATR5A, ENSG00000213488, GPR146, NCSTN, LINC01409, PACSIN2,
OLMALINC, MIR1256, HNRNPL, ZNF432, GMPPB, SIGLECL1, GPRC5A, DDX24, ARRDC3, KCTD21, VPREB3, ZNF233, DET1, RPS11P5, ENSG00000254692, MBD4, MPC2, CRK, MRPS12, MRPL27, PMEL, H2BC21, MIR4466, ZBP1, FAM13A,
ENSG00000196605, ZBED5, IL2RG, C18orf54, LINC01697, DVL2, FSIP1, HM13, RCE1, MAPK12, PPCDC, MED8, PNISR, GPANK1, PGM2L1, LPAR6, CD163L1, ENSG00000237982, UBR2, ARHGAP12, CCDC43, RAB11FIP3, MTMR8, CIDECP1, ENSG00000275634,
JTB, MAGI3, PLCXD2, UBE3B, AC006116.4, CCDC125, BABAM2, TMEM154, ENSG00000232947, SCYL2, PCGF5, ENSG00000259021, RN7SL727P, ETFBKMT, HSP90B2P, KLRG1, ENSG00000159239, LOC107984643, NPHP3-AS1, SPATA1, ENSG00000257114, ENSG00000197182, ATP5PBP8, SETD1A, EML2,
COL18A1-AS2, CEP57L1, PEBP4, CLU, TAX1BP3, METTL13, MIR582, NACA4P, SLC36A2, TFRC, SULF1, SS18L2, ZNF324B, PCYOX1, LINC02831, CHCHD1, TAS2R40, ENSG00000246263, PLEKHG5, SRSF10, DYNC2H1, TMEM183A, FAM133GP, ASB1, POU2F1,
GRAMD1C, ENSG00000259171, DUS3L, GTF2IRD1P1, ENSG00000217680, ENSG00000229023, FNDC1, MBTPS2, ENSG00000224647, AP2S1, AL365436.2, ENSG00000237352, MRPL20-AS1, LRRC8C, GPX3, TPRXL, ENSG00000270255, SNAP25-AS1, LMTK2, PPP1R21, CD55, ENSG00000273155, ACTMAP, ZNF35, DTYMK,
LRRC8A, MYL5, GRHPR, CREB3, AC092941.2, MRPL1, ENSG00000273674, CLP1, ENTPD4, PSD3, COG4, WDR20, TSPAN17, RPRD2, FKBP1A, MIR4512, POLL, LOC124904695, CD59, RNU6-889P, PRICKLE2-AS1, STARD6, ENSG00000228791, DDIT4, TMC1,
ANKRD11-AS2, WNK1, TSSK4, ENSG00000274004, PHPT1, ZNF25, SCARB2, CTSB, APBB3, ENSG00000281311, MTCO1P45, SMPD4, AC018730.1, PCGF3-AS1, WDR75, VPS25, SNORD12B, LOC105370532, STAT2, ZNF256, IPO4, STRADA, NCLN, AC137630.2, ATP6V0A4,
HIGD2B, RPS17P10, GAS2L3, HSPA5, ARHGAP31-AS1, ENSG00000277967, ENSG00000279235, GRID1-AS2, UBE2E3, ZGPAT, RPL21P96, RRAGC, BTF3, MIR194-1, ZNF331, GULP1, CDH18-AS1, ENSG00000267432, MYH15, GLUD1P3, DAB2, RPL6, MXD3, KANSL2, XRCC4,
UROD, SORD, MTNAP1, TEX13C, RPLP2, SMPD3, ENSG00000226570, TRIM37, KRT223P, HIPK1, AL021026.1, EPHX2, SSU72, AL713965.1, ENSG00000229910, ENSG00000256966, HDHD5, ARL6IP6, LOC101927692, ZSCAN2, GJC1, RABGGTB, NT5DC3, NLRC5, CDC25A,
CYP20A1, RIPOR3, ENSG00000216775, DPP4, KIAA1549L, VSTM5, TCTN3, MTCO1P8, KIFBP, AL365295.1, CENPW, EZR, ENSG00000275448, GSTA4, DEF6, SNORD25, TSC22D3, SERBP1, AC009806.1, TREML4, UCHL3, ATP13A3, PABIR3, LOC124904890, DIXDC1,
RPL26P34, RPL13AP21, ENSG00000256825, COPA, SNORD19C, ADGRF3, ALDH1A2, TSPOAP1-AS1, ETFA, DPY19L4, ARHGEF33, ENSG00000259874, EHD2, MRPL52, METTL17, RPL39L, UQCC2, ACTR6, RPL23, LINC02026, H3C6, MTCO1P11, AC021506.1, SLC9B2, MEGF8,
IGLV3-25, DAPL1, PLK2, KIF21A, NCOA7, KRTAP3-4P, GOT2P7, LSG1, SENP3, SLC60A2-DT, ENSG00000255104, DDB1, LDHB, PCDH9, ATXN2L, UBE2Q2P1, ENDOV, PEX6, RNF166, MCTS2, DPY30, CTNNA2, PRCP, GBP2, SBNO1,
ZNF799, ARPP21, PRPF6, PIK3C2B, CUTC, EP300, SEC62, TRDMT1, HK1, C12orf43, AC127002.2, MRM3, ADAT2, KANK1, BORCS5, SNORA24, TMEM25, ENSG00000260093, SHLD3, ENSG00000226756, PPP1R14B-AS1, IGF2BP2-AS1, TLCD3B, ANKMY1, ENSG00000271853,
IMMT, ENSG00000278580, UBQLN1-AS1, ENDOD1, SNUPN, DLL3, RPP40, MAPK10, MEF2D, ENSG00000228485, TBC1D22B, PTPRF, LRSAM1, TACC3, TRIM27, SMARCD2, ENSG00000231424, WDHD1, JOSD1, FAUP4, TAF1D, RPS15P2, CTNNA3, MED4, ALG3,
FHL1P1, RPS11, PSMB5, ZBTB20, SFPQ, RPS2P15, AC082651.4, NTMT1, IGFL2, ZNF616, RNASEK-C17orf49, LOC100420122, H2BC2P, SLC25A45, LINC02511, NUCB2, ENSG00000258813, AC245052.1, RBM27-POU4F3, PPP1R12C, CHRNA5, NDUFS8, USP1, RESF1, LINC02070,
RAE1, FOXH1, SEPTIN7P1, AL356441.1, COX7A2L, CASP9, ENSG00000279257, TTC7A, DHX9, TUBA4B, LETM2, AKR1B1, CPNE1, LOC124900342, NBDY, SNX22, RNF139, ADH5, BNIP3P39, RBM42, G3BP2, ENSG00000225746, ERG28, MIRLET7IHG, AC025766.1,
PCLAF, SENP7, ENSG00000260148, ELOF1, ETFB, ORMDL2, PREPL, PAGR1, SH3BGRL2, INO80E, BCL9L, PARP1, HOXC-AS2, FCMR, NCAPH2, PKN2-AS1, CAV1, RNF20, MKKS, DCUN1D4, EML4-AS1, PTPRG, ENSG00000241990, LOC196469, EIF5B,
ERCC4, ENSG00000228839, COX6B1, ACER2, ENSG00000223867, ZNF786, IFT70B, EPG5, LOC388282, IRF5P1, H1-2, GAPVD1, FAM184A, PPP4R3B-DT, AHSG, LOC100129078, BLTP3B, GCAT, AL157413.1, PITPNB, LINC01972, ENSG00000256098, MIR130A, SKP1, IFT56,
MIR7848, CHML, POP7, NDUFB9, MRPL18, IGSF10, ENSG00000280367, BUB1, UACA, CHMP2B, CKAP2LP1, AGPAT5, AC074050.2, GALC, PARVB, ZNF17, AUP1, ENSG00000270776, PCNX4, IFRD1, RNU6-226P, RBM3, RN7SKP175, SSR1, ENSG00000277715,
CSTF1, PLSCR4, TUBD1, PTDSS2, ENSG00000239524, FAM3B, ADAM15, CASP7, NUTM1, ARFIP2, AC104129.1, SEC31A, CFAP91, MATR3, AC005725.1, ENSG00000232022, ARHGAP11A, MILR1, AP1AR, ARID3A, STK40, LOC124900268, ENSG00000271949, C12orf76, HOXA3,
P2RY12, CFLAR, AL157392.3, NPC1L1, CD53, CATSPERE, PPP3CA, SLC9A6, CIZ1, ERGIC2, IL17RC, ENSG00000232418, OFD1, PIK3IP1, PPIL2, KLHL15, MRPL39, AP2M1, GAK, RPAP3, COL12A1, TTLL3, HECA, TTPAL, FAM219A,
SLC35B1, OR1L4, ADAM9, TMEM170B, CSRP1, LOC100533677, DCTPP1, SCN2A, KLF2-DT, OR10A4, LYPD3, DDX19A, LINC01098, AC217774.2, OR10H4, PCDH1, SKIC3, HIST1H3B, ARPC4-TTLL3, UBQLN1, PPIL4, ST20-MTHFS, PMAIP1, ENSG00000232065, AC010761.6,
ZNF516, ACP2, AC090912.1, ENSG00000226853, SRFBP1, CSKMT, AC022364.1, CLK1, ENSG00000230555, NRBF2, ZZZ3, VPS33B, CLEC2B, FDXACB1, CNOT2, RAPGEF2, MC1R, ENSG00000261457, SGCE, BRD8, DBX1, CREB3L2-AS1, RNA5SP108, ZNF33A, ENSG00000272888,
LOC100420116, AC013509.1, WDR5B-DT, ENSG00000172974, ATG101, IKZF2, AP003170.4, C2CD5, SYVN1, P2RX5, ATF6-DT, TTC36-AS1, PRMT7, CNTNAP5-DT, NOL8, ENSG00000283219, ZBED6, TTC1, MFSD6, HOMER1, SEC1P, IGFALS, ENSG00000267383, DENND6A-DT, LOC284788,
IBA57, STARD3NL, ZNF565, AL049775.3, EMC10, ENSG00000258509, COLGALT1, LOC124901449, TTC33, ZNF780A, AP001160.3, ZFAT, ENSG00000279130, VCP, ATP6V1G2, NDUFS4, CCDC88C, ENSG00000267737, MMP9, NECAB2, DDX23, ZBTB37, GPR108, ATP5PO, LOC124905290,
Z97652.1, TRMT10C, ZC3H6, AL645941.1, GLI1, RNVU1-4, SEC11A, BLOC1S2, LMAN2, ENSG00000225885, ENSG00000184012, DUSP14, MBP, ENSG00000233639, GPR160, FGFR1OP2, NOC4L, LRRFIP2, LOC124902280, CDIN1, SOAT2, LINC01635, PHF21A, CNPY2, ENSG00000259498,
PSME3, C19orf12, FBXW11, OAS2, SOD2, TMEM14B, CARD8-AS1, GRAMD2B, SLC25A39, SLC35B2, SELENOF, RIMS2, WBP2NL, RPL22P19, ENSG00000256552, PPIH, RN7SL38P, KRTAP22-1, USP19, OXSM, ZNF420, FERMT2, AC239868.3, RPUSD3, BCAT1,
CNST, SYS1, DNM1, LINC00283, CORO7, PSMF1, ENSG00000280420, ENSG00000236107, RN7SKP194, MYADM, SNHG11, TMEM178A, TIMM10B, GUCY2GP, MAPKAPK5, BCS1L, ENSG00000204860, FRMD4B, HNRNPK, OAS1, MTCH1, COQ4, TYW5, PEBP1, EXOSC9,
LINC02202, RNF19B, RNU6-535P, LINC02863, IFT27, WIPF2, AC004702.1, RN7SL784P, SPAG9, TALDO1, AC005291.2, ENSG00000225531, AC139530.1, ENSG00000226427, RNA5SP90, RN7SL521P, EEFSEC, ZNF678, TMEM245, METTL18, H2AC20, SNAPC1, MAGEH1, FIG4, SEM1,
QTGAL, NDUFV1, MT-ATP6, TMEM67, WSB1, FBXW8, DHRS2, FER1L4, TMEM218, C1QBP, RPL4, ENSG00000278144, HOXD3, ENSG00000261259, SNAP47, ZNF174, AP001178.1, RN7SL125P, ENSG00000253779, PVRIG, H2AZ2-DT, ENSG00000279691, AL392046.1, ENSG00000186301, NKD2,
DNTTIP1, KCTD1, NUDT9, CD70, CDC42SE1, SPSB3, PPFIBP2, ZSWIM1, PMS1, FP325330.2, NARS1, AHCYL2, TMEM198, SIRAL1, NPM1P30, DNAJC16, RREB1, LTBP4, ENSG00000223282, PPP2CB, SCARNA1, RNU1-20P, ARG2, ENSG00000245910, NIBAN1,
FABP5P3, RNU1-104P, ADSS2, ERC1, GRIK1-AS3, LINC00501, CEP350, AP1M2, ENSG00000268889, SF3B1, ENSG00000180385, CETN3, RNU6-1246P, HUS1, KDM2B, AL158071.5, CCDC124, ANKRD13A, MYEF2, AC242426.3, BZW1, AC004160.1, SEPTIN9, SNHG26, VAT1L,
FOXN3, RPL29, RERE, AC009480.1, ENSG00000227492, TNRC6B, ENSG00000272662, CDKL3, ENSG00000218261, PSAP, CLNS1A, NECTIN2, ZNFX1, DLGAP4, ENSG00000213277, LAMA3, CAPN11, KIAA1328, H2AC2P, RPL5, ENSG00000233720, PAK4, MIS12, MAPT, IBTK,
PIK3CA-DT, ZNF561-AS1, TP53INP1, CEP250, PDZD2, SV2B, LINC00106, NAGK, GRM5, FBXO36, NUDT7, CFAP251, TOR2A, ENSG00000271701, ENSG00000225511, EXOC4, CHPF, STX18-AS1, SPRED1, MED7, JADE2, DIAPH1, AC233976.1, CYP1B1-AS1, VRK1,
VAMP7, DMAC1, RRBP1, HYCC2, ZFAS1, ARHGAP15, H2AC11, UTP18, MPP7, NOP10, ENSG00000235647, MDN1, STXBP5L, SIGIRR, GLRA3, BICD1-AS1, GSTA2, PLEKHF2, PBK, ENSG00000234709, TAF1A, NBR1, AL161668.4, AC005899.8, CDK12,
VIPR1, TRMT1L, MYOCOS, SNORA63B, FTSJ1, AC013248.1, ENSG00000255257, CDC6, ARL6, DENND1B, PGCKA1, PCMTD2, MACO1, AHCY, ENSG00000275419, POLE3, LOC100421173, NREP, ETV4, GMPR2, TXNL4A, LINC02391, TMEM234, PLEKHM1, ABITRAM,
LOC101929460, ZSWIM5, SAXO6, ZFYVE16, VKORC1, CAMKMT, ENSG00000253633, ADNP, LIN54, ENSG00000278050, RNU6-8, SNORD65, SETBP1-DT, AC026785.3, MEA1, RPLP1P9, MS4A5, AP005137.2, MAPK3, ENSG00000283580, LOC283683, IL1A, AFAP1, AC130343.2, LRFN5,
ZNF394, AK9, C19orf44, EXO1, SLC25A27, ENSG00000258955, SUN1, LINC01888, GIGYF2, SLF2, ENSG00000236255, ARHGAP10, MOGAT3, MARVELD2, AC016526.4, BET1L, TBX15, GEMIN6, FAM149B1, SUB1, AC012313.7, ENSG00000260927, AARSD1, HOMEZ, PYCARD-AS1,
PLCD3, AL050402.1, ENSG00000249494, ENSG00000229834, RAET1E-AS1, ENSG00000228318, ZNF593, PRR7, RPL10AP6, SH3BP4, TACC1, WRAP53, TMEM161B-DT, ABI2, MIR4646, SLC35F4, TRPM3, TMEM243, DNMT3A, CSF1, FAM120AOS, ENSG00000273998, ENSG00000258101, TAGAP, TAOK3,
XRCC1, RNU5E-6P, TCF7, PAK2, MTCO1P7, DYNLT1, TDP2, FRY, ILF2, MTHFD1L, SS18L1, DERL3, CASC11, KATNB1, ING4, ANKRD13C-DT, TCEA2, LLGL2, RBM12, SNHG19, CCDC159, ATL2, UBAP2, DHRS7, MIR4531,
MIR3199-2, AL138820.1, ENSG00000261727, CASS4, BCL2L12, TVP23B, TRIM59-IFT80, TOP3B, POLR2K, ENSG00000253669, CLTB, ENSG00000249293, DGKG, STK16, SLBP, MIR3150BHG, ADD2, GIPR, DEGS1, SESN2, AC090587.2, ENSG00000237753, ENSG00000235044, COX19, CDC37,
PDCD6, FAM111A-DT, TMEM198B, ARHGAP21, SFT2D3, DDX43P3, RBM47, ABHD16A, MCM5, MARK2, CDK6, AC083843.2, ZFP62, CFLAR-AS1, RARS2, GLS, AC021422.1, ENSG00000231758, ENSG00000188002, PRDX1, SVOP, EDC3, NUMA1, ZNF19, EI24P6,
FBXW7, AK3, FASTKD2, PTPN23-DT, ENSG00000239408, DOCK4, ENSG00000245750, PPP1R10, MRTFA, DLGAP5, ENSG00000228144, ENSG00000218512, TTBK1, FLCN, NUDT5, ENSG00000270761, RAB31, CD2BP2, ANKHD1-DT, ENSG00000231793, SNRNP70, AP003469.3, TNFRSF14, OPA3, PES1,
TSR2, PRR13, ZNF564, DMTF1, HIVEP1, ENSG00000131982, PRP4K, DOK3, STARD7, VN1R32P, TRBJ2-1, LOC101927572, RNA5SP22, DDX3P2, ADGRA3, PHF12, HOXA10-AS, ANAPC10, ZMAT1, MOB1A, GAPDH, CHRNA4, ABHD17B, DENND2A, RBFOX1,
SOCS5, ARPC1A, PUS7L, SP140, SLC30A1, BATF2, MYH10, ARID5B, GAU1, DDB2, DCAF7, CLN5, ENSG00000273432, PLAC8, KLHL20, RBBP7, TIMM21, PHYH, GLOD4, MOSPD3, ENSG00000276805, CSDE1, MGST1, HIST2H2AA3, ENSG00000114374,
MAMDC2-AS1, CEMIP2, AC011455.1, SNORD49A, ENSG00000274755, ZNF56P, STAT1, CAPRIN1, ENSG00000256950, HIPK1-AS1, LOC124900275, KMT2D, PLEKHA8P1, MIR22HG, ENSG00000248807, ABHD2, SUMO2, ENSG00000254119, ENSG00000227514, AC079349.1, EEF1AKMT3, ENSG00000233937, RAB2B, JADE1, GINS3,
RN7SL36P, APMAP, TRBJ2-2, ENSG00000272556, DCTN6, C22orf23, CRISP1, BLOC1S6, IGHV3-75, LINC02166, APBB1IP, TMEM219, AP003419.3, RN7SL25P, SGK1, GALNT16, RPP14, COX18, BRME1, GXYLT2, FASTKD1, DNHD1, VPS13B, TMEM63A, CYC1,
TBCEL, DRC8, OR9G3P, KPNA1, ATAD1, ATF4, NRG1, DHX34, DGCR6L, ENSG00000257169, CPNE4, ZNF850, TRAT1, MIR4271, QTMAN, SEPTIN7P2, GTF2I, IDH3B, GRB14, RN7SL371P, IL32, DPYD, DENND2D, COPS2, HNF1A,
KANTR, DHX40, RNU6-321P, CDC27, PLEKHG1, ZNF337, BKGD, CCDC28A, ENSG00000243300, ZBED4, IKZF1, CBR4, BUD23, ENSG00000213433, NEAT1, TTI1, ENSG00000188985, NUDT11, ATP6V1C1, BBS10, ENSG00000230530, DNAJA3, GTF2B, LOC100996437, ULK3,
ZGRF1, LOC105375924, RN7SL525P, ENSG00000228175, LENG9, SLC9C2, CFAP96, AC025442.1, AL356310.1, GDAP1, ENSG00000229612, ADAT1, SLC20A2, CDC73, PNKP, ENSG00000244668, ANKRD40, SEPTIN2, AXIN2, LYPLA1, DTL, ZNF692, PLEKHB2, MCEE, TMX3,
AC008440.3, SGMS1, POP4, SFSWAP, KBTBD2, CRABP1, NAP1L1, CSNK2A1, HYAL4, MBD6, AC018445.1, GOT1, TMEM107, MEF2C-AS1, RPS19, DNAI4, WDR45B, CAMP, PPP1R16A, CNN3, TWF2, ACOX2, AC100791.2, ABI3BP, LINC01623,
DDX46, FARP1, PFKM, ATOSA, MTO1, SMARCA5, RPS27, RNU5A-8P, XPNPEP1, SDK1, ENSG00000174840, MTCO1P15, INKA2, ENSG00000267179, ENSG00000219870, POLR3E, MAGI2, HMBOX1, ETV5, ENSG00000219993, ENSG00000184220, FCRLB, AC006111.1, GTSE1, MSRB1,
H4C1, RAI1-AS1, CRTC3, ZNF181, TAF7, ALX3, HACL2, CNTN4, ENSG00000260007, PLEKHJ1, DYNC2LI1, NME7, FZR1, EME2, MOV10L1, DLG5, FBXL9P, AC009137.1, LINC01287, CASP10, ZNF805, OSGIN1, ENSG00000277583, PAPSS2, CCNB2,
AL357140.2, LINC02535, SLC4A8, THAP9, AC092119.2, ABCE1, ACOT13, LOC107986837, C7orf25, BMS1, PSMD2, DALRD3, ENSG00000227175, AC007336.1, PYHIN1, PIK3C2A, OPN3, NAT1, SRC, ZPR1, MAP4K2, TUBA1B, CALHM3, MYEOV, SPAG17,
TM9SF3, MED21, LINC01398, S100A9, C3orf38, AC005740.4, GOT1-DT, EMSY-DT, C9orf72, RUSC1-AS1, H2BC9, RNU1-74P, VTRNA1-3, PLRG1, RN7SKP82, RPL5P24, VILL, ISOC2, ODF2L, RUFY3, KIF14, MIR3190, MZF1, ABHD14A-ACY1, USP28,
RNF121, TMBIM6, CDKN3, PLXNC1, ENSG00000236591, SMC1A, ACTG1, CCDC69, AC096920.1, LINC00410, NBR2, SGTB, SLC45A4, FOXK2, GIT1, NDUFAF8, AMPD3, DANCR, ENSG00000258790, AL358781.1, SNRPE, CHCHD2P1, GRM8, TMEM63C, MEAF6,
ENSG00000259242, SUPT16H, AC024270.2, SLC38A6, ENSG00000271680, LIAT1, GNB1-DT, COXFA4, ENSG00000228616, DDX19A-DT, NPAS1, ENSG00000255027, SMR3B, HOXB3, PIF1, RABGAP1L, ENSG00000253217, NUP210, MIR30A, SLC22A7, RNPS1, TMA7, ENSG00000203709, ANO6, CREBZF,
MEMO1, SLC36A4, RNU6-135P, PELATON, PDE4A, MRPL20, EXOSC1, RGS12, RB1CC1, UGT2A3P7, AC087289.2, ZNF383, ELAVL3, ATPSCKMT, SASS6, SMNDC1, PPP6R1, GNPTG, ZBTB2, TAMM41, SRCAP-AS1, ENSG00000267002, ENSG00000268744, ENSG00000283162, ITFG1,
ENSG00000257065, ENSG00000279460, REV3L, HPS5, TUT1, RNU7-80P, H2AX, ENSG00000004866, RO60, ENSG00000228143, ZNF365, AL391261.2, GNG4, AKR1B10, NDUFAF5, ILRUN-AS1, ENSG00000261431, ENSG00000258711, SUGT1P1, MIR548AG2, CPSF7, PKD1L2, LOC100289206, ENSG00000230647, ENSG00000280778,
SNX11, CKAP2-DT, CLHC1, COX6C, BDNF-AS, ZNF444, TCF4, CERT1, ULK2, ELOB, SLC6A12, AC018653.1, ELF1, LINC00601, AC012557.1, TEX50, ENSG00000230438, ST6GAL1, LOC105375878, ERBB2, ENSG00000269787, PLEKHG3, MED19, LOC124900400, ANAPC7,
POU5F1P3, SOST, LY86, CNTD1, FGD6, SRXN1, RNASEH1, ZNF585B, MTHFSD, RNU6ATAC32P, FXR2, ENSG00000262001, ENSG00000272865, AC145207.2, DEF8, ARID4B, AL592295.4, CD72, RNASEH1-DT, DNPH1, AC008438.2, ZNF407-AS1, DNTTIP2, TYRP1, RPS20,
ENSG00000269590, C18orf32, SIRT2, NADK, CEP290, TBXT, PASK, HIGD2A, CCDC66, MTHFD2, TYMS, TMED4, AC003685.1, PYGL, KAT2A, SLTM, ENSG00000213332, ATP9B, LCT, MT-TL1, SETD9, XIRP2, SF3B6, ZNF302, EMG1-1,
DTWD1, SNCG, MAN1A1, SUGT1-DT, DBNDD1, PRAG1, TRIM69, ENSG00000243193, ENSG00000254275, PTOV1, RND1, TMX1, ENSG00000279363, GLYR1, ZNF566-AS1, AC231533.1, KCNH2, SUSD3, KHK, ZNF107, SPDYC, SPI1, OAZ3, SLC8B1, PARPBP,
ARMC8P1, ENSG00000254134, ENSG00000255204, CIAO2A, ENSG00000234604, ACSL6, ABHD5, COX7C, ZMIZ1, PLEK, TRAJ42, TRMT2A, LINC02790, SWT1, IGF2BP2, ZNF875, RELCH, RNPEPL1, FARSA, NUBP1, ARHGEF26-AS1, ENSG00000278991, IP6K1, AC006205.1, NDUFA3,
TSSK6, ZKSCAN8, CDC50A, RNU7-195P, ATM, CPEB2-DT, SELENOI, PRSS3, ADAP2, SMCHD1, RN7SKP106, CNTROB, RPS6KA1, ENSG00000273331, BMERB1, MYO1C, BTN2A2, PRR14, ENSG00000279489, TUFM, RBSN, DHRS13, ENSG00000230433, FSBP, PET117,
RUSF1, ENSG00000260990, MAST2, AC121154.1, ZFPM2, MIR4665, LRRK2, KLKB1, TRBV14, ENSG00000224493, TPST1, SEC14L1, SULT6B1, P2RY1, AL157813.1, GTSF1, AL355075.4, NUP155, ENSG00000233396, TEC, HS2ST1, ENSG00000250762, AC010329.1, DOP1A, RMDN1,
AL132875.2, NMRAL1, PLEKHA7, PHLPP1, IDH1, NUP133, AC135782.3, UBE2N, ATG3, PFKFB2, NAXE, RPL7AP37, ENSG00000264057, LRRTM3, MCMBP, ENSG00000261761, ENSG00000250938, RNU6-168P, MIR9-3HG, CXCR4, SLC35G2, ENSG00000245468, AC025031.4, PLXNC1-AS1, LINC00339,
AC005342.1, SLC47A2, KMT2E, ACE2, AC129807.1, NAB2, DDX60L, MTAP, TMCO1, ENSG00000223831, ENSG00000235308, SLC17A1, BHLHA9, FOS, FGF13, GDAP2, PSME2P3, POLA2, FOXRED2, SPAG5, LINC01480, CNPPD1, PRDX2, GRTP1, AACS,
AC012055.1, THUMPD3-AS1, ENSG00000271977, ZSCAN5A-AS1, KDM3A, BNIP3L, CSTPP1, ENSG00000269026, PTGES3L, AC024575.1, ENSG00000227919, HRC, TGFB2, ZNF771, TBC1D23, SEC22B, VSNL1, DDX5, DENND4C, AARS1, WDR83OS, RAB33B, DDTP1, RAD9B, DZIP3,
IGLV3-21, AL451085.1, ZNF326, LMO4, MCOLN3, ZNF839, PIAS3, NDUFA5, SNORA74, EIF5A, SPC24, EPM2AIP1, DPP9, CDCA7, PRR14L, ENSG00000255045, MED20, LYPLA2, GHITM, ENSG00000227710, PRKCE, C14orf93, PFKL, LINC02420, TBC1D2,
HMG20A, AHNAK, MTCO1P55, FBXO2, BTBD7, UGT2B10, RPL30, TMED1, DEMA1, ENSG00000263020, DEFB110, EFTUD2, ALPL, NHLRC3, XXYLT1, ENSG00000261832, GHRLOS, TMEM168, SARS2, CPSF2, ENSG00000279379, STPG2, ENSG00000256100, SLC13A4, KPNA6,
AL499627.1, CC2D1A, MORC3, OR5M11, ENSG00000281937, EAF2, EMC9, EIF3J, TNRC6A, CLCN6, LYPLAL1, ATP6V1G1, SLC16A10, NCK2, UNC45A, GOLGA3, CELF1, NFRKB, IFI16, PRPF40A, MIR548XHG, TGFBR3, MMUT, UNKL, ARL14,
ZNF91, PURB, RNU6-743P, GGCT, EIF6, CYP51A1-AS1, SCN1A, PABPN1, ESS2, SNORD58B, ENSG00000271616, ANKRD36BP2, PIGO, RAD23B, RPL14, TNK2, KRT15, RWDD1, ALG5, KIFC2, ZSCAN9, AC068987.3, RIMOC1, SLC37A4, ZNF551,
AC007996.1, EYA1, TBX6, ENSG00000182109, RHOF, ENSG00000278861, CEP63, ENSG00000280161, FAM151B-DT, CD52, RNU7-103P, CD68, CAPRIN2, TRAK1, LRRC41, ZNF793-AS1, VCF1, XRCC6, AC009403.2, SLC25A36, SLC9A1, LINC00615, SNORA17B, ITGB1, ENSG00000229816,
GFOD1, B2M, TMIGD3, LOC101927377, DYM, ABCC1, LINC02609, H4C13, NIBAN2, ENSG00000249606, KRT6B, MYO15B, GTF2A1, ATG12, OR10X1, MYG1, HECTD1, EMC3, NFKB1, B3GNT7, AC022509.4, PSMB4, GP5, MAPK6, PPP1R7,
LRRC23, SCARB1, STK11IP, GPD1L, MFF, LOC101928682, ENSG00000260899, MACROD2, RPS12P7, GSDMC, SIN3A, P3H3, FARS2, ITM2C, ENSG00000283299, AL513165.1, AMBP, SLC16A13, KAT8, TEX14, ADD3-AS1, INTS2, KLC2, TMEM160, GLB1L,
FAM107B, LINC02739, TMSB4X, ENSG00000271456, PGLS-DT, MTCO1P25, C15orf61, DOC2A, SLC39A6, ENSG00000255508, RSL24D1, DENR, IRAK1BP1, PDE6D, MARCHF7, MAPK14, MYLK, HEATR1, TOGARAM1, CD48, RN7SL97P, SGSM3, CFAP61, ZFP2, RPL7A,
RNU5B-1, AL390962.1, AC096992.2, CKAP2L, HSPE1P27, MALAT1, AC018521.3, SACK1G, ZNF337-AS1, CRADD, ZNF268, ZNF263, NRBP1, CD84, AC079414.3, RPL18P10, FBXL20, LINC01555, UBE2D4, ITGAL, EWSR1, ENSG00000271040, S100A16, ENSG00000159216, AC023813.3,
MYLK3, ZER1, AC145285.3, ENSG00000256206, IRF2BP2, CCDC86, MTTP, HOXB9, TARS1, NUFIP2, YAF2, MRPL32, IL10, IMPA1, SYK, UNC5CL, BBOX1-AS1, ZNF34, MORF4L1, AC104777.1, NUP153, LINC00112, BMP4, RUSF1-DT, PARD6A,
RAC1, BRK1, MDM2, SALL2, SCN10A, KLF10, POU6F1, ZBTB48, FSTL3, KPNB1-DT, PHLDA2, ENSG00000018607, CYTH4, USH1C, PHF11, DDX31, YTHDC1, RECQL, FLJ42393, SKA3, MRPL49, SYTL1, TLK2, NDUFAF1, GTF3C4,
AHSA2P, ENSG00000269779, ZNF749, FAM111A, ENSG00000266445, MIR3661, LTF, C21orf58, MRPL43, MPHOSPH10, RNF145, RNFT1, ENPP4, AC097358.2, PARAIL, GNB2, H2BC4, FLVCR1, ATP6V1G2-DDX39B, ENSG00000261461, AL353651.1, ENSG00000280423, ENSG00000256643, ENSG00000232354, ENSG00000226239,
ILF3, TFPT, DPH6, PTGES3L-AARSD1, ADGRE1, SLC41A3, MRPL17, PPARGC1A, SLC49A4, CNOT12, ZNF524, CBX5, LOC101927896, TM4SF19, SDCBP2-AS1, UGP2, CBX1, ENSG00000241103, MRPL53, IL21R, SIAH2, ENSG00000263627, FGFR1, ENSG00000215586, SNHG1,
TMEM260, GLT8D2, ENSG00000249795, ZBED3, PDE7A, AFM, RMDN3, KAT5, DBP, MPDU1-AS1, ENSG00000267340, CFAP69, SMARCC2, ENSG00000254427, CNDP2, ENSG00000280440, CCDC8, IGLV5-45, RN7SKP263, OGT, LINC03140, ITGA4, ENSG00000249936, TAGLN2, GAB1,
POLR1HASP, API5, FAM234A, TLR9, PFDN4, AC106028.2, MSL2, ENSG00000245694, MIR7-3HG, HNRNPA3P5, ATOSB, ZNF121, LOC124900516, TEX261, FCHO2, LRRIQ1, MIR3934, ZNF451, LSM2, RNF10, ZNF570, AC243960.1, AL353771.1, MYL6, KLRK1,
SYS1-DBNDD2, RAP1GAP2, RBMX2, SAXO2, ENSG00000233665, TUBGCP6, MYOT, LOC107985101, ENSG00000245904, RBM15-AS1, GPR19, CHAF1B, PPP3R1, ZNF827, XAB2, ZNF358, ENSG00000268061, ENSG00000261029, APAF1, FNBP1, RNU6-1238P, SRPK2, TOPORS, STYK1, OXA1L-DT,
CCDC142, FLAD1, VEZF1, PHAF1, LINC02410, CRYBA4, CCNH, RN7SKP7, S100A10, RNA5SP187, CFAP276, PTPN23, TMEM140, BICDL1, ENSG00000206702, ELMOD2, BRD2, PPRC1, TM9SF1, RPS9, ZFPL1, CATSPERD, ZNF343, GMPPA, RN7SL788P,
ST20, LINC01315, GLYATL1-AS1, ENSG00000234360, IL1B, ZNF557, RNU6-1102P, DPAGT1, HNRNPD, DRG2, ENSG00000281010, TTYH1, ZNF484, PPP6C, LRRC75B, SLC31A1, TMED7, ENSG00000283553, LMF2, AC027271.1, ENSG00000234784, FBXL12, EIF3G, BIRC2, RN7SL68P,
ZNF3, GLRX3, NFIC, USP34, BCAT2, RFX1, ANKS1A, ENSG00000278952, CEP170, DTWD2, ANAPC15, IL17C, GATAD2B, PIERCE2, EIF4A1P4, UQCRC2, ENSG00000255376, RELN, AC126177.3, MIR759, RPL23AP42, DBF4, POLR1G, FAIM2, AC027644.3,
VIM-AS1, RNF220, ANAPC1P4, AL606970.1, VSIG1, DFFB, CCNA2, RPN2, SH3TC1, AREL1, ENSG00000115239, PLD3, AC092954.1, BTBD3, AP001625.2, AL691403.2, RBM12B-DT, RN7SKP244, ENSG00000258689, SH3YL1, MUC12, RPS14, SYNPR-AS1, ENSG00000253390, IGLJ5,
ENSG00000255563, ENSG00000257221, XRCC5, KLC4, TFIP11, PPFIBP1, ENSG00000231150, HAVCR2, SYNE1, CYB561A3, ENSG00000257402, MYOZ3, LINC02741, FANCI, PPP3CB-AS1, RHEBL1, SNX15, GCSHP6, CASZ1, RN7SL541P, ENSG00000248517, LINC00871, RNU6-416P, GGPS1, ZNF831,
CAV2-DT, LINC00160, MIDEAS, CCDC12, C13orf42, LINC02758, MIR638, ATPAF2, PHTF2, ZNF165, E2F6, SLC18B1, AC004803.1, ENSG00000282870, LINC00703, GLUD1, WBP2, SLC35F5, SPRED2, PSME3IP1, RPSAP52, ENSG00000236240, AKT2, F2RL2, SENP6,
GORAB-AS1, ABHD12, ZNF503, SNORA78, ACSF2, THYN1, LINC01703, ROPN1L, LRRC46, EHD4, TRIM26, LINC01914, PPP6R3, ENSG00000231743, TAF8, ENSG00000223899, LYSMD4, RNU1-61P, CLEC7A, BTBD10, TRAJ57, KBTBD3, RN7SL643P, AC099541.1, CNGA1,
ACTN4, ALYREF, LGI4, RBFA, DLC1, PSMD7, ENSG00000267268, NEMP1, ANKRD44, DHX38, SNHG8, RNU6-406P, EHHADH-AS1, HNRNPH2, KRABD5, USP15, ENSG00000264031, AL022067.1, MKNK1, POC1B-GALNT4, ZFYVE1, KLHDC4, EFCAB13, FAM149A, ZNF271P,
GPNMB, LINC02028, DUSP11, CEP85L, ZFR2, PTGR3, SRSF11, ZFHX3-AS1, CES2, MIR3616, SEMA6D, ENSG00000258633, MFSD2B, UBL7-DT, ZNF594-DT, CRPPA-AS1, LINC02901, MIR1284, KDM1A, ENSG00000228624, CHD2, TNKS, HRK, LARS1, MAN2C1,
DYNC1LI1, NBEAL1, MED16, VIRMA, ZNHIT3, ENSG00000167774, RNF7, MEX3A, 7SK, PEX16, ZNF101, ZNF780B, ZDHHC13, CNOT11, FILIP1L, RPL37AP9, MIR3124, BTBD19, AL450442.1, NEK4, TMEM94, RAD51B, RNU6-360P, RNF187, ENSG00000248347,
LINC02541, GBF1, MARCHF5, PCED1B, ISCA2, ENSG00000259632, LINC02982, MPLKIP, KLF6, MTCO2P20, GRWD1, LINC00240, CUZD1, TGFBI, WDR25, UCP2, MRPL2, CREBBP, NUP107, TNFAIP8, TERF1, MSMP, AC007497.1, AC005280.1, CD2AP,
KRT8, NKIRAS2, ANKRD33BP1, H2BC10, AL645941.3, SMAD5, SNAP29, AP002433.1, PTK2, LCMT1-AS1, PEX7, EIF2B1, BTNL9, LRCH3, RPL35, AC020743.3, NOC3L, EYA3, ENSG00000275958, ENSG00000278896, AC026367.2, RAB11A, AC068205.2, SYNCRIP, ENSG00000274760,
DHX8, DLX2-DT, ARMC7, ODAD4, PSMD9, ATP6V1A, SULF2, EI24, DNAH7

Factor: MAFK (MAF bZIP transcription factor K)
